Organism: Homo sapiens
Source: Enrichr library Jensen TISSUES
Set type: genes or proteins expressed in a tissue or cell type
Resource: http://tissues.jensenlab.org/

Genes (10):
IL2, CD40LG, CD8A, CD8B, HLA-A, IL2RA, SLC3A2, CD2, B3GAT1, OAT

Gene set: okt8
